# PMC3158739__F1

Organism: Homo sapiens
Source: Harmonizome dataset PFOCR Pathway Figure Associations 2024
Set type: pathway
Association: protein-pathway associations extracted from figures in published literature
Measurement: association by literature curation

Ingenuity pathway analysis (IPA) of CDF driven pathway changes in BxPC-3 cells (Pathway Figure Optical Character Recognition, )

Genes (11):
ARAF SPARC CAV2 ABCG2 CTNNB1 DFFB HTATIP2 TRIM71 PTPN12 COL3A1 MYC

Study: PMC3158739
Link: https://pfocr.wikipathways.org/figures/PMC3158739__F1.html
